# infantile onset multisystem autoimmune disease 5

Organism: Rattus norvegicus
Source: Alliance of Genome Resources disease annotations
Evidence codes: IEA electronic annotation

An infantile onset multisystem autoimmune disease characterized predominantly by neonatal-onset type 1 diabetes mellitus due to complete insulin deficiency that has material basis in homozygous mutation in the PDL1 gene on chromosome 9p24.

Associated genes (1):
- Cd274 (CD274 molecule): implicated via orthology, IEA based on CD274 (Hsa)

Identifier: DOID:0061164
Parent terms: is a autosomal recessive disease; is a infantile onset multisystem autoimmune disease
